Organism: Sus scrofa
Source: Gene Ontology annotations
Aspect: molecular function
Evidence codes: IEA electronic annotation

Genes annotated directly (2):
- FN3KRP (fructosamine 3 kinase related protein): enables, IEA
- FN3K (fructosamine 3 kinase): enables, IEA

GO term: protein-ribulosamine 3-kinase activity
Catalysis of the reaction: ATP + a [protein]-N6-D-ribulosyl-L-lysine = ADP + a [protein]-N6-(3-O-phospho-D-ribulosyl)-L-lysine.
Identifier: GO:0102193
Parent terms: is a phosphotransferase activity, alcohol group as acceptor; is a catalytic activity, acting on a protein
